cellular response to testosterone stimulus
Sus scrofa, Gene Ontology annotations

Any process that results in a change in state or activity of a cell (in terms of movement, secretion, enzyme production, gene expression, etc.) as a result of a testosterone stimulus.

Identifier: GO:0071394
Parent terms: is a response to testosterone; is a cellular response to lipid; is a cellular response to ketone
Aspect: biological process
Evidence codes: IEA electronic annotation

Genes annotated directly (1):
- SPP1 (secreted phosphoprotein 1): involved in, IEA
